Organism: Sus scrofa
Source: Gene Ontology annotations
Aspect: cellular component
Evidence codes: IEA electronic annotation

Genes annotated directly (2):
- GABBR2 (gamma-aminobutyric acid type B receptor subunit 2): part of, IEA
- GABBR1 (gamma-aminobutyric acid type B receptor subunit 1): part of, IEA

GO term: G protein-coupled GABA receptor complex
A protein complex which is capable of G protein-coupled GABA receptor activity. In human, it is usually a heterodimer composed of GABA-B receptor subunits 1 and 2.
Identifier: GO:1902712
Synonyms: G-protein coupled GABA receptor complex
Parent terms: is a G protein-coupled receptor dimeric complex; is a GABA receptor complex
